microRNA set: mir-15
Species: Gallus gallus
Database: miEAA, miRBase Family precursor

microRNAs (6):
gga-mir-15c, gga-mir-16-1, gga-mir-15b, gga-mir-16-2, gga-mir-16c, gga-mir-15a
